GO term: cytoskeleton of presynaptic active zone
Species: Bos taurus
Database: Gene Ontology annotations
Description: The specialized cytoskeletal matrix of the presynaptic active zone. It has specialized functions in organizing synaptic events such as immobilisation or translocation of synaptic vesicles, and assembling active zone components. It is believed to form a molecular scaffold that organizes neurotransmitter release sites.
Identifier: GO:0048788
Synonyms: active zone cytomatrix; pre-synaptic cytoskeletal matrix assembled at active zones; presynaptic cytomatrix assembled at active zones; presynaptic cytoskeletal matrix; presynaptic cytoskeletal matrix assembled at active zones
Parent terms: is a cortical cytoskeleton; is a presynaptic cytoskeleton; part of presynaptic active zone cytoplasmic component
Aspect: cellular component
Evidence codes: IBA biological aspect of ancestor

Genes annotated directly (1):
- PCLO (piccolo presynaptic cytomatrix protein): is active in, IBA
